GO term: bombesin receptor activity
Species: Canis lupus familiaris
Database: Gene Ontology annotations
Description: Combining with bombesin to initiate a change in cell activity.
Identifier: GO:0004946
Parent terms: is a neuropeptide receptor activity
Aspect: molecular function
Evidence codes: IEA electronic annotation

Genes annotated directly (2):
- NMBR (neuromedin B receptor): enables, IEA
- BRS3 (bombesin receptor subtype 3): enables, IEA
